GO term: serine-type peptidase activity
Species: Rattus norvegicus
Database: Gene Ontology annotations
Description: Catalysis of the hydrolysis of peptide bonds in a polypeptide chain by a catalytic mechanism that involves a catalytic triad consisting of a serine nucleophile that is activated by a proton relay involving an acidic residue (e.g. aspartate or glutamate) and a basic residue (usually histidine).
Identifier: GO:0008236
Parent terms: is a peptidase activity; is a serine hydrolase activity
Child terms with annotated genes: serine-type endopeptidase activity (207); serine-type exopeptidase activity (12)
Aspect: molecular function
Evidence codes: IBA biological aspect of ancestor; IDA direct assay; IEA electronic annotation; IMP mutant phenotype; ISO sequence orthology; ISS sequence or structural similarity; TAS traceable author statement

Genes annotated directly (22):
- Acr (acrosin): enables, ISS; ISO
- Ctrl (chymotrypsin-like): enables, IDA PMID:12409833; IEA; ISO
- Gzmb (granzyme B): enables, IDA PMID:9765264; ISO
- Gzmk (granzyme K): enables, IDA PMID:8133042
- Gzmm (granzyme M): enables, IDA PMID:1447189; IEA
- Hpn (hepsin): enables, ISS; IBA; ISO
- Htra1 (HtrA serine peptidase 1): enables, ISS; ISO
- Htra2 (HtrA serine peptidase 2): enables, IMP PMID:16978742; IEA; ISO
- Htra3 (HtrA serine peptidase 3): enables, ISS; IEA; ISO
- Klk1c2 (kallikrein 1-related peptidase C2): enables, IDA PMID:2550051
- Klk4 (kallikrein-related peptidase 4): enables, TAS PMID:12489196
- Prss21 (serine protease 21): enables, TAS PMID:12630572
- Prss57 (serine protease 57): enables, ISS; IEA; ISO
- Reln (reelin): enables, ISS; ISO
- St14 (ST14 transmembrane serine protease matriptase): enables, IDA PMID:11573963; IBA; IEA; ISO
- Tmprss11b (transmembrane serine protease 11B): enables, ISS; IBA; ISO
- Tmprss11d (transmembrane serine protease 11D): enables, IDA PMID:11439186; IBA
- Tmprss11e (transmembrane serine protease 11E): enables, IBA; IEA; ISO
- Tmprss4 (transmembrane serine protease 4): enables, IBA; IEA; ISO
- Tmprss7 (transmembrane serine protease 7): enables, IBA; ISO
- Tmprss9 (transmembrane serine protease 9): enables, IBA; ISO
- Tpp1 (tripeptidyl peptidase 1): enables, IEA; ISO; ISS PMID:14609438

Genes annotated directly: enables, IBA (19):
- Cfi (complement factor I)
- F11 (coagulation factor XI)
- Fam111a (FAM111 trypsin like peptidase A)
- Fam111al1 (FAM111 trypsin like peptidase A like 1)
- Klkb1 (kallikrein B1)
- Prss22 (serine protease 22)
- Prss27 (serine protease 27)
- Prss41 (serine protease 41)
- Prss42 (serine protease 42)
- Prss50 (serine protease 50)
- Prss52 (protease, serine 52)
- Prss8 (serine protease 8)
- Tmprss11f (transmembrane serine protease 11F)
- Tmprss11g (transmembrane protease, serine 11G)
- Tmprss12 (transmembrane serine protease 12)
- Tmprss2 (transmembrane serine protease 2)
- Tmprss3 (transmembrane serine protease 3)
- Tmprss5 (transmembrane serine protease 5)
- Tmprss6 (transmembrane serine protease 6)

Genes annotated directly: enables, IEA (24):
- Apeh (acylaminoacyl-peptide hydrolase)
- Dpp10 (dipeptidyl peptidase like 10)
- Dpp6 (dipeptidyl peptidase like 6)
- Dpp8 (dipeptidylpeptidase 8)
- Dpp9 (dipeptidyl peptidase 9)
- Elane (elastase, neutrophil expressed)
- Immp1l (inner mitochondrial membrane peptidase subunit 1)
- Immp2l (inner mitochondrial membrane peptidase subunit 2)
- Mbtps1 (membrane-bound transcription factor peptidase, site 1)
- Pcsk1 (proprotein convertase subtilisin/kexin type 1)
- Pcsk2 (proprotein convertase subtilisin/kexin type 2)
- Pcsk4 (proprotein convertase subtilisin/kexin type 4)
- Pcsk5 (proprotein convertase subtilisin/kexin type 5)
- Pcsk6 (proprotein convertase subtilisin/kexin type 6)
- Pcsk7 (proprotein convertase subtilisin/kexin type 7)
- Pcsk9 (proprotein convertase subtilisin/kexin type 9)
- Prep (prolyl endopeptidase)
- Prepl (prolyl endopeptidase-like)
- Prss12 (serine protease 12)
- Prss32 (protease, serine, 32)
- Prss34 (protease, serine, 34)
- Prtn3 (proteinase 3)
- Rbp3 (retinol binding protein 3)
- Tpp2 (tripeptidyl peptidase 2)

Genes annotated directly: enables, ISO (8):
Cma1 Ctrb1 Ctsg Endou Gzma LOC102553861 Prss29 Prss3

Genes annotated directly: enables, IEA; ISO (5):
- Prss33 (serine protease 33)
- Dpp4 (dipeptidylpeptidase 4)
- Furin (furin (paired basic amino acid cleaving enzyme))
- Klk12 (kallikrein related-peptidase 12)
- Fap (fibroblast activation protein, alpha)

Shown not to apply (1):
- Endou : enables, ISO

Further genes annotated to more specific terms (145):
1810009J06Rikl 4930519F16Rikl Ace C1r C1rl C1s C2 Cela1 Cela2a Cela3b Cfb Cfd Clpp Corin Cpvl Csmd1 Csmd3 Ctrc Ctsa Ctsc Ctsh Ctss Dag1 Dpp7 ENSRNOG00000066972
ENSRNOG00000069479 F10 F12 F2 F3 F7 F9 Gzmbl1 Gzmbl3 Gzmc Gzmf Gzmfl1 Gzmn Habp2 Hgfac Hp Htra4 Klk1 Klk10 Klk11 Klk13 Klk14 Klk15 Klk1b3 Klk1c10
Klk1c12 Klk1c3 Klk1c4 Klk1c6 Klk1c8 Klk1c9 Klk5 Klk5l1 Klk6 Klk7 Klk8 Klk9 LOC102554637 LOC134481969 LOC134481973 LOC134482223 LOC134482224 LOC134482225 LOC134482226 LOC135146687 Lonp1 Lonp2 Masp1 Masp2 Mcpt1
Mcpt10 Mcpt1l1 Mcpt1l3 Mcpt3 Mcpt4 Mcpt4l1 Mcpt8 Mcpt8l2 Mcpt8l3 Mcpt9 Mmp13 Mmp2 Mmp8 Mmp9 Ovch2 Pamr1 Parl Plat Plau Plg Prcp Proc Proz Prrg2 Prrg3
Prss1 Prss16 Prss2 Prss23 Prss2l1 Prss30 Prss36 Prss37 Prss38 Prss39 Prss3b Prss3bl1 Prss40 Prss44 Prss45 Prss46 Prss48 Prss51 Prss53 Prss54 Prss55 Prss56 Prss58 Prss59 Rhbdd1
Rhbdd2 Rhbdd3 Rhbdl1 Rhbdl2 Rhbdl3 Scpep1 Sec11a Sec11c Tmprss11a Tmprss11c Tmprss13 Tmprss15 Tmprss9l1 Tpsab1 Tpsb2 Tpsg1 Try10 Try5 Tysnd1 Vch
